GOCC_ATPASE_COMPLEX
Homo sapiens, MSigDB 2026.2.Hs, GO cellular component

ATPase complex

Exact source: GO:1904949

Members (151):
ACTB, ACTL6A, ACTL6B, ACTR5, ACTR6, ACTR8, AFG2A, AFG2B, AIRIM, AMFR, ANP32E, ARID1A, ARID1B, ARID2, ATP6AP1, ATP6AP2, ATP6V0A1, ATP6V0A2, ATP6V0A4, ATP6V0B, ATP6V0C, ATP6V0D1, ATP6V0D2, ATP6V0E1, ATP6V0E2,
ATP6V1A, ATP6V1B1, ATP6V1B2, ATP6V1C1, ATP6V1C2, ATP6V1D, ATP6V1E1, ATP6V1E2, ATP6V1F, ATP6V1G1, ATP6V1G2, ATP6V1G3, ATP6V1H, BACC1, BAZ1A, BAZ1B, BAZ2A, BCL11A, BCL11B, BCL7A, BCL7B, BCL7C, BICRA, BICRAL, BPTF,
BRD7, BRD8, BRD9, CDK2AP1, CDK2AP2, CECR2, CFDP1, CHD3, CHD4, CHD5, CHRAC1, CINP, DDX21, DEK, DERL1, DMAP1, DPF1, DPF2, DPF3, EP400, EP400P1, ERCC6, FAF1, FAF2, GATAD2A,
GATAD2B, HDAC1, HDAC2, HMGXB4, ING3, INO80, INO80B, INO80C, INO80D, INO80E, KAT5, LUZP1, MBD2, MBD3, MCRS1, MTA1, MTA2, MTA3, MYBBP1A, MYO1C, MYOD1, NCR1, NFRKB, NPLOC4, NSFL1C,
PBRM1, PEX1, PEX26, PEX6, PHF10, PLAA, POLE3, PTPA, RB1, RBBP4, RBBP7, RNASEK, RSF1, RUVBL1, RUVBL2, SF3B1, SMARCA1, SMARCA2, SMARCA4, SMARCA5, SMARCB1, SMARCC1, SMARCC2, SMARCD1, SMARCD2,
SMARCD3, SMARCE1, SPAAR, SRCAP, SS18, SS18L1, TCIRG1, TFPT, TRRAP, UBXN1, UBXN2A, UBXN2B, UBXN6, UBXN7, UCHL5, UFD1, VCP, VCPIP1, VMA12, VMA22, VPS4A, VPS4B, VPS72, YY1, YY1AP1,
ZNHIT1
